Gene set: Abnormal Body Wall Morphology MP:0003385
Species: Mus musculus
Database: Enrichr library MGI Mammalian Phenotype Level 4 2024
Set type: genes associated with a phenotype
Resource: http://www.informatics.jax.org/

Genes (46):
- Rexo1 (REX1, RNA exonuclease 1)
- Vars2 (valyl-tRNA synthetase 2, mitochondrial)
- Tbx20 (T-box 20)
- Grhl2 (grainyhead like transcription factor 2)
- Rab34 (RAB34, member RAS oncogene family)
- Ubap2l (ubiquitin-associated protein 2-like)
- Ncoa2 (nuclear receptor coactivator 2)
- Cdk20 (cyclin dependent kinase 20)
- Strada (STE20-related kinase adaptor alpha)
- Shroom3 (shroom family member 3)
- Rai14 (retinoic acid induced 14)
- Dnaaf3 (dynein, axonemal assembly factor 3)
- Pcsk5 (proprotein convertase subtilisin/kexin type 5)
- Tbc1d32 (TBC1 domain family, member 32)
- Acat2 (acetyl-Coenzyme A acetyltransferase 2)
- Tctn3 (tectonic family member 3)
- Psen1 (presenilin 1)
- Nprl3 (nitrogen permease regulator-like 3)
- Slc35a3 (solute carrier family 35 (UDP-N-acetylglucosamine (UDP-GlcNAc) transporter), member 3)
- Sppl3 (signal peptide peptidase 3)
- Fkbp4 (FK506 binding protein 4)
- Kdelr2 (KDEL (Lys-Asp-Glu-Leu) endoplasmic reticulum protein retention receptor 2)
- Pls3 (plastin 3 (T-isoform))
- Lrp1 (low density lipoprotein receptor-related protein 1)
- Vps4a (vacuolar protein sorting 4A)
- Tusc3 (tumor suppressor candidate 3)
- Bmp1 (bone morphogenetic protein 1)
- Arhgap21 (Rho GTPase activating protein 21)
- Tmem147 (transmembrane protein 147)
- Clec16a (C-type lectin domain family 16, member A)
- Ascc1 (activating signal cointegrator 1 complex subunit 1)
- Axin2 (axin 2)
- Efemp1 (epidermal growth factor-containing fibulin-like extracellular matrix protein 1)
- Slc35d1 (solute carrier family 35 (UDP-glucuronic acid/UDP-N-acetylgalactosamine dual transporter), member D1)
- Nbea (neurobeachin)
- Ccn3 (cellular communication network factor 3)
- Hoxb4 (homeobox B4)
- Ptov1 (prostate tumor over expressed gene 1)
- Vangl2 (VANGL planar cell polarity 2)
- Rbm45 (RNA binding motif protein 45)
- Adamts1 (ADAM metallopeptidase with thrombospondin type 1 motif 1)
- Fgf9 (fibroblast growth factor 9)
- Vps37d (vacuolar protein sorting 37D)
- Ift56 (intraflagellar transport 56)
- Hoxb2 (homeobox B2)
- Tspyl1 (testis-specific protein, Y-encoded-like 1)
